HOXC13 (homeobox C13)
Homo sapiens, ChEA3 tissue library, lymphatic

Content: genes co-expressed with the factor in samples of this tissue

Co-expressed genes (300):
GULP1, RANBP3L, STEAP2, PRAC2, EFL1P2, RP11-810K23.10, HOXB13, RP11-810K23.9, ARHGEF26, MME, IL1RAPL1, HTR2C, TMEFF2, EPHA6, MAGEA2, PRKD1, PPFIA2, ZNF519P3, AR, CARS1P2, FBXL17, VDAC2P1, EEF1B2P8, RP11-744O11.2, GRK1,
CTC-830E23.1, ZBBX, PTGFR, RP11-1081M5.3, NLGN1, OR11J2P, NF1P1, RPS26P5, AC142525.1, PPP3CA, BCAP31P1, RP11-498E11.2, NCAM2, TTC6, AC133551.1, KLHL1, TP53TG3F, FOLH1, NF1P2, AKAP8P1, CNTNAP4, STEAP1, MAGEA3, FOXA1, VCY,
VCY1B, RP11-419C19.3, SLC30A4, GAGE12F, GAGE12G, OR11J5P, RP11-512G4.1, RP11-497H16.8, NF1P9, RP11-500K19.2, PRAC1, USP54, RP11-1J11.1, PCDHB5, GAGE1, STXBP5L, RP11-137L10.5, RP11-20I6.1, PEG3, RP11-476J6.1, RP11-429A20.2, GTF2H2, NBEAP1, RLN1, LUZP2,
RNF224, RP11-478B11.2, IGHV1OR15-6, OR13K1P, MAGEA12, GPRIN2, SNX18P12, NIPSNAP3A, AIDA, MAGEA6, CSMD1, ADGRG6, RP11-419C19.1, RAB6C, PATE3, GPR158, OR8D1, SLITRK3, SVIP, TRAM1L1, CSAG1, DSEL, NUDT12, SACK1A, LDHAL6EP,
OPRK1, MANEA, CPNE3, NETO1, CSAG4, MAOA, GAGE12J, SDHDP1, OR52E7P, DNASE2B, RP11-12N13.2, OR7E96P, UGT2B17, RP11-678L1.1, TMEM144, ZNF519P2, RP5-1046G13.2, GTF2IP3, GARIN6, OCLN, DDC, RP11-521A24.1, RP11-32B5.2, USP24P1, RBBP8NL,
RP11-241F15.1, RP11-566K19.11, RP11-928F19.3, NAALADL2, AP1M2, RP11-846F4.10, THAP12P4, HNRNPA1P73, MTCO3P38, SI, OR51A9P, PRUNE2, RP11-548K12.3, RBMY2YP, SLC4A4, RP11-241F15.3, HMGN1P12, OR1AA1P, CFAP276, PNMA6B, BSNDP2, PLCB4, RP11-566K19.8, PHF2P2, RP11-341B24.3,
C10orf62, EDN2, STX19, AC009237.2, TNFRSF19, ANK3, LRRC31, MTND4P17, SELENBP1, RP11-241F15.10, OR8D2, EPB41L4B, GAGE13, CDRT15P10, TMEM125, PAGE1, OR13H1, CARTPT, PKP3, ARHGAP6, CH17-38B12.4, CTC-535M15.1, OR52Q1P, ITPRID2, SYT4,
DEFB126, RP11-299A16.1, RP11-629O19.1, DSC2, CTC-461H2.2, CKB, CLUL1, OR7E91P, OR8B1P, RP3-431C21.1, OR52E4, BDP1, TP53TG3B, AC124312.1, MARK2P15, RP11-439M15.1, PLGRKT, ARL1, SH3RF1, TMEM52, LRBA, KDM6A, RLN2, RP11-268G12.2, SYCE3,
SETD7, ACP3, CSPG5, DEUP1, LAMA3, OR8B4, OR8F1P, RP11-747E23.1, COX7B2, OR8B6P, SNX18P2, MTND3P7, CYP2C58P, MMP16, CHPT1, DHRS7, RP11-393K19.1, CFAP69, RP11-15B17.2, ZNF728, SP9, AMELX, KCNN2, DBT, CAB39L,
TYRP1, IL38, CLDN12, RDH11, TTC8, GRB10, BARD1, RP11-285M22.2, PODXL2, MIA3, MAGEC2, ARHGAP42P1, OR8X1P, ZNF648, RP11-400G3.3, POTEI, RP11-529P9.1, RBMY2WP, USP43, RP11-554D14.3, FAAH, ATP5MC1P3, ERI2, RAB6C-AS1, ADGRV1,
MYO6, TBX3, KCNS3, RIT2, FOLH1B, PLA2G4F, RNF225, OFD1P5Y, GTF2H2B, AC140725.8, CLDN7, FOXD4L5, AC003989.3, RP11-40A7.2, PDE10A, CYP2C19, NTSR2, CYP4F30P, RWDD2A, TUB, CYP39A1, WDR72, BCHE, CMTM4, ARHGAP42P2,
DNAAF11P1, ST13P2, CFAP52, SLC30A9, RP1-27C22.1, CDK19, BNIP3P39, KB-1562D12.3, ARFGEF3, NKX3-1, RAB6D, EID1, OSCP1, GRHL2, HOXC6, RPL18P13, SNX18P10, SNX18P23, OR8G5, RP11-10G15.4, MAGEA2B, OR8B2, CXADRP2, RP11-713P14.1, CLCN3
